GO term: glycolipid metabolic process
Species: Sus scrofa
Database: Gene Ontology annotations
Description: The chemical reactions and pathways involving glycolipids, a class of 1,2-di-O-acylglycerols joined at oxygen 3 by a glycosidic linkage to a carbohydrate part (usually a mono-, di- or tri-saccharide). Some substances classified as bacterial glycolipids have the sugar group acylated by one or more fatty acids and the glycerol group may be absent.
Identifier: GO:0006664
Synonyms: glycolipid metabolism
Parent terms: is a liposaccharide metabolic process
Child terms with annotated genes: GPI anchor metabolic process (26); glycosphingolipid metabolic process (41); glycolipid biosynthetic process (59); galactolipid metabolic process (3); glycolipid catabolic process (14)
Aspect: biological process
Evidence codes: IEA electronic annotation

Genes annotated directly (1):
- FUT1 (fucosyltransferase 1 (H blood group)): involved in, IEA

Further genes annotated to more specific terms (75):
DPM3 ST6GALNAC4 PIGW NEU2 PIGG HEXB B3GALT4 GALC GLA LOC397380 GAL3ST3 F1S650 ST3GAL2 GAL3ST2 SCCPDH PIGQ ST6GALNAC5 B3GALT1 SPTSSA NEU4 SPTLC2 PLEKHA8 GAL3ST1 PIGH SPTLC1
DPM2 PIGL GBA2 ST8SIA4 DPM1 GBA3 NAGA CLN6 ST6GALNAC6 PGAP4 ST6GALNAC3 LOC110256448 GLB1 DEGS1 GBA1 GM2A ST3GAL1 B3GALT2 NEU1 FUT9 A0A8W4F6H6 PGAP3 HEXA A4GALT PIGU
B4GALT3 FA2H NEU3 MPPE1 ST3GAL6 GAL3ST4 UGCG PGAP2 PIGZ PIGC B4GALNT1 ARV1 ST8SIA6 PIGF PIGO B4GALT5 KDSR PIGX PIGV B4GALT6 PIGP PIGK PIGN PIGA PIGS
